Organism: Homo sapiens
Source: Orphanet rare diseases and associated genes

Associated genes (1):
- HTRA1 (HtrA serine peptidase 1): disease-causing germline mutation(s), PMID:20437615 PMID:22900900 PMID:21482952

Disease: Cerebral autosomal recessive arteriopathy-subcortical infarcts-leukoencephalopathy
CARASIL is a hereditary cerebral small vessel disease characterized by early-onset gait disturbances, premature scalp alopecia, ischemic stroke, acute mid to lower back pain and progressive cognitive disturbances leading to severe dementia.
Identifier: ORPHA:199354
Parent terms: is a HTRA1-related cerebral small vessel disease
